RBM1CTR
Homo sapiens, Enrichr library InterPro Domains 2019

Set type: genes whose proteins contain a domain or belong to a family
Resource: https://www.ebi.ac.uk/interpro/

Genes (10):
RBMX RBMXL1 RBMXL2 RBMY1A1 RBMY1B RBMY1C RBMY1D RBMY1E RBMY1F RBMY1J
